Kinase: MAP4K1 (mitogen-activated protein kinase kinase kinase kinase 1)
Organism: Homo sapiens
Source: KEA3, prePPI library
Content: binding partners predicted by PrePPI

Interacting proteins (739):
CCNT1, STK32C, STK35, TSSK1B, BUB1B, ROCK2, MDM2, PKIG, MIB2, PRKX, CCNK, MAPK8IP1, RPS6KA2, CCND3, DMPK, AGAP7P, TGFBR1, ANKRD36B, BCAR1, RAF1, MUL1, ACAP1, CILK1, NFKB1, PRKCI,
PRKCG, PKN1, STK32B, MAPK8, MOS, TP53, STK36, SBK1, TNFRSF14, KIT, INPP5K, AMPH, PDE6G, ABL2, PRKCD, BIRC7, CD6, PRKG2, YWHAQ, PRKCH, CSNK1A1, SHC1, CDK17, LCP2, DDR1,
CCNY, LRRK2, CCNF, RPS6KC1, NRBP1, GUCY2D, RIPK3, MARK4, SH2B2, DDR2, ZDHHC17, PPP1R16A, NEK9, MKNK1, LIMK2, TYK2, BCCIP, MAP4K4, SH2D3C, JAK1, MAPKAPK3, GRK5, STK25, ERCC6, DCLK1,
MAP3K1, NPR2, TSSK6, NPHS1, PRAG1, DGKI, PDGFRA, STKLD1, MS4A1, MAP2K3, SRPK2, GPS1, NFKBIZ, PAK3, IRS2, PINK1, MNMIP1, CSNK2A3, MTOR, ITSN2, ERBB4, RAC2, DVL3, TNNI3K, DCLK2,
SKP1, PHKG1, PRKACG, RHOA, SGK3, NEK11, EPHB2, BRCA1, GNAI2, CSNK1A1L, RPS6KA6, PLA2G1B, TRIB2, PRKCZ, KALRN, MDFIC, MAP3K8, FCRLA, CDK20, PPP1R27, SOX2, DAPP1, PRKD3, PRKD1, BMPR1B,
STK4, CCND2, CDK18, PTPN6, MAPKBP1, CDK11B, LPAR2, HCLS1, YWHAB, GUCY2C, STRADA, TAB1, NEK8, PRKD2, PRKCB, NUAK1, STRADB, CTNNB1, CSK, PDCD4, FBXW7, INSR, IRAK1, RPS6KB1, COQ8B,
HGS, HIPK4, GSK3B, TRIB1, PLK3, CAMKK2, PRKAA2, CACNB1, DUSP10, CDC42BPB, TLK2, OS9, STAC3, UBD, SCYL2, PRP4K, SLA, ACVR1B, NPR1, CDK10, GIT1, PIK3CB, ARHGDIA, AURKB, ATM,
BTK, YES1, ANKRD34A, PDCD10, HCK, LCK, PNCK, MAP3K6, MAP2K4, CDK7, ARHGEF19, MAP3K13, NEK6, PSMD1, KSR1, RAD51, PSMD10, VAV1, CDK15, NTRK3, OSM, TGFB1, DYRK4, CDK11A, FRS2,
CD4, CARD11, PRKAR2B, EGFLAM, GNB1, PIK3R1, ABI1, TGFBR2, FGFR1, AURKA, DCLK3, CDK4, FGR, FGFR2, MAPK4, TSSK4, DBNL, SIK2, GADD45G, PXK, STK39, TRAF4, ULK2, CD74, MASTL,
FCER1A, CSNK1G2, BLK, TLR9, YWHAH, HDAC6, JAK3, TNFRSF11A, CDC7, AR, PPP1R12C, CNKSR3, MAP3K20, TRIM28, SMG5, ERBB2, VAV2, NEK4, PKN3, RPS6KB2, RASAL3, STK40, MAPK3, DGKZ, CDK5,
UIMC1, TESK1, BABAM1, ARAF, ITCH, LATS2, MEN1, LRRK1, BRAF, SCYL1, GRAP2, NCF4, ASB10, SNRK, MARK1, ROR2, CHEK1, RAPGEF3, PRKAA1, TAOK3, PIM1, PPP1R12A, PIN1, DGKD, ABI2,
STK38L, RHOH, CCNE1, ARHGEF6, CDK16, SOCS1, MAP4K5, TEX14, MAP3K4, NLK, NCF1, MMS19, ARRB2, AURKC, LMTK1, PDGFRB, TMEM101, INPP5J, TNKS, SMAD7, STK26, MARK3, CCND1, GPS2, CHEK2,
UBASH3A, GRK4, PAK4, DAPK3, NEK3, CAMK2D, ERN2, HSPA4, CAMK1, PRKY, STK38, CD81, AKT3, CDKL2, PTPRC, CDKN2C, MAK, CDC42BPA, CBLC, DAXX, MKNK2, IL1B, CLK3, NIM1K, GRK2,
ROCK1, CD37, INPP5D, DOCK2, CAMK2G, MYLK4, ATR, VRK3, FER, DGKK, HRAS, SH3KBP1, YWHAZ, SMURF1, MAPK1, PDPK1, BARD1, S1PR2, NCK2, TTK, MAP3K11, PRKAR1B, AGAP1, PHKG2, CDK14,
MAPKAPK2, GRAP, CDK6, MIF, RIPK2, IRAK2, PEAK1, LIMK1, ILK, IL11RA, MORC3, TEC, MAP3K3, SH2D3A, CCNB1, CCL5, GALNT1, CAMKV, ULK4, FGD4, SLA2, SFN, RSF1, GNAQ, SORBS3,
PLK2, FGFR3, STAC, PIM2, MAP3K21, STK11, DAPK1, BTRC, EDN1, NOTCH1, ABI3, MAP2K1, YWHAE, IRAK3, PRKAB1, MAP4K3, SRPK1, FOXM1, FEM1A, TRAF6, PPP2CA, SIK3, RIPK1, PLK1, PTPN7,
ZAP70, PPP2R1A, WNK4, CAMK1D, ARHGEF37, MAST4, NCOR1, NDUFS4, LILRB1, IBTK, PAK2, DYRK1B, MAP2K5, MAP2K7, HIPK1, FES, BMPR1A, CD28, HDAC1, RASA1, PRKAR2A, CAMK4, CAMKK1, CDKL1, MYLK3,
TRAF1, HSP90AB1, GRK7, CD44, STAT5A, SPEG, INPPL1, ACVR2B, TP73, SRMS, MAP2K6, CSNK2A2, PKMYT1, FEM1B, PAK5, CUL7, CAV1, DVL2, SIRT1, RPS6KA4, EIF4B, VRK1, PTK2B, WNK2, STAT4,
HDAC3, SRC, CX3CL1, PRKACB, CASP3, SBK2, SASH3, RPS6KA3, BMPR2, PRKAG2, HGF, EPHA5, BRSK2, ITSN1, PLCG2, KSR2, CDC42EP5, IFNG, GRK6, TRIB3, CD79A, CD8A, MAP3K5, IRS1, LATS1,
STAC2, MAP3K14, TSSK2, CCNG1, SIK1, MAP3K19, PIK3R4, AIDA, MAP3K10, ABL1, PRKG1, INSRR, CDKN2A, MAP3K12, ANKEF1, CAV3, SPRY1, AXIN1, MRE11, IL12RB1, CSNK1G1, RBX1, MATK, MAST2, SMAD3,
DCC, CD3E, PKIA, IKBKB, PLEK, NFKBIB, CHUK, HACD3, MAPK9, TEK, TNK2, OBSCN, TAF1, DAPK2, MAPK8IP2, EPHA1, NFKBIA, CSNK1D, TNIK, NFKBID, PML, MYLK2, CLK1, DEF6, GADD45B,
MDFI, AAK1, TRIM21, CDK9, CD86, FGD2, LMTK3, SH3RF1, MELK, CCNYL1, PARP1, FASLG, CRKL, TAOK1, VAV3, BCL2, ITGB3, COPS5, CD40, TTBK1, CDK1, JAK2, HSP90AA1, CSF1R, GAK,
ERN1, CDKN2B, CAMK1G, PAN2, PPP4C, SNCA, PARD3, CDK5R2, MAPK15, PRKCQ, TTBK2, CDC37, CCM2, FGFR4, PKIB, PLK4, FLT1, JAKMIP1, EGFR, CSNK1E, DVL1, MOK, CCNA2, SOCS3, PRKAR1A,
AKT1, ULK3, MADD, CXCR4, DYRK1A, CLK4, CAMK2A, MAP3K9, LAT, TRAF2, ITGB2, FYN, NRBP2, TBCK, MINK1, SQSTM1, PTPN11, ARRB1, RHOF, CNR2, PTK6, TAOK2, PSMD4, IL10RA, STK31,
PSKH1, MAPK8IP3, ITGA4, NEK10, CNPPD1, RPS6KA1, FBXW8, EPHA10, MAP3K7, ANKRD44, PHLDA3, RET, PLCB2, TNFSF11, PSMD2, TRAF5, CDK13, PRKDC, CDC42BPG, FOXO1, TLR6, PLK5, STAT6, FYB1, STYK1,
CD27, MAP3K2, STAT1, CASK, RPS6KL1, EPHB6, DNMT1, ZEB2, TOR1AIP1, MAPK10, RAD50, CLK2, HIPK2, IGF1R, CIT, MYLK, PRKACA, ANKRD37, IKBKE, AKT2, PPARGC1A, NEK5, TSSK3, ANKRD54, LYN,
PDE6H, GRB2, MAP4K2, PAK1, MLXIPL, STAT5B, SYK, IRAK4, HIPK3, ROR1, YWHAG, H2AX, FLNA, TLK1, PDPK2P, TSC2, WNK3, ULK1, NIBAN1, MAP4K1, CDK2, APP, PRKAG1, EFS, SH2D1A,
MAPK7, CD19, PRKCE, STK24, NPM1, ARHGAP4, CSNK2A1, BLNK, TRAF7, OXSR1, GIT2, CAMK2B, STK10, SRP9, BCR, STK33, ITK, MARK2, IKBKG, STAT3, RPS3, MAPK6, CCNO, BCL3, MAST3,
VCP, SKAP1, KRAS, FYB2, PASK, RIMBP3, EP300, PIM3, CDK5R1, ADRB2, LAX1, PSKH2, MAP2K2, EIF2AK1, RHOC, UHMK1, GUCY2F, STK32A, STK17B, CSNK1G3, GRK1, MAPKAPK5, PRKCA, CRK, MAST1,
DOCK7, TXK, GRK3, EPHA8, CUL1, NUAK2, TESK2, CLIP3, GMIP, NCK1, GSK3A, RASSF1, STK3, PLCG1
